# LASP1

Organism: Homo sapiens
Source: miEAA, NPInter mature

microRNAs (7):
- hsa-miR-1270
- hsa-miR-218-1-3p
- hsa-miR-23b-3p
- hsa-miR-3166
- hsa-miR-432-3p
- hsa-miR-505-3p
- hsa-miR-620
